Organism: Homo sapiens
Source: Alliance of Genome Resources disease annotations
Evidence codes: IAGP association of genotype and phenotype

Associated genes: implicated, IAGP (4):
- C1S
- CFB
- CFD
- SERPING1 (serpin family G member 1)

Further genes annotated to more specific terms (18):
- ADAMTS13 (ADAM metallopeptidase with thrombospondin type 1 motif 13)
- C2
- C3
- C4A
- C4B
- C5
- C6
- C7
- C8A
- C8B
- C9
- CD46 (CD46 molecule)
- CFH
- CFHR1
- CFHR3
- CFI
- CFP
- THBD (thrombomodulin)

Disease: complement deficiency
A primary immunodeficiency disease that is the result in a mutation of a gene encoding one of the thirty complement system proteins, produced predominantly in liver, which function to defend against infection and produce inflammation.
Identifier: DOID:626
Synonyms: complement deficiency disease; hereditary complement deficiency disease; inherited complement deficiency disease; inherited complement deficiency diseases
Parent terms: is a primary immunodeficiency disease
Child terms with annotated genes: complement factor I deficiency (1); C1 inhibitor deficiency (1); complement component 2 deficiency (1); complement component 4A deficiency (1); complement component 4B deficiency (1); complement component 6 deficiency (1); complement component 7 deficiency (1); type I complement component 8 deficiency (1); type II complement component 8 deficiency (1); complement component 9 deficiency (1); atypical hemolytic-uremic syndrome (9); X-linked properdin deficiency (1); complement component 5 deficiency (1); complement component 3 deficiency (1)
